Organism: Gallus gallus
Source: Gene Ontology annotations
Aspect: biological process
Evidence codes: IEA electronic annotation

Genes annotated directly: involved in, IEA (11):
- ATG14 (autophagy related 14)
- ATP13A2 (ATPase 13A2)
- ATP6V0A1 (ATPase H+ transporting V0 subunit a1)
- BECN1 (beclin 1)
- LOC107050229 (glucosylceramidase-like)
- MTMR8 (myotubularin related protein 8)
- PIK3R4 (phosphoinositide-3-kinase regulatory subunit 4)
- PRKAA2 (protein kinase AMP-activated catalytic subunit alpha 2)
- PSMD14 (proteasome 26S subunit, non-ATPase 14)
- TSC2 (tuberous sclerosis 2)
- ULK1 (unc-51 like autophagy activating kinase 1)

Further genes annotated to more specific terms (71):
- A0A8V0YDX3
- A0A8V1ALD4
- AMBRA1 (autophagy and beclin 1 regulator 1)
- ATM (ATM serine/threonine kinase)
- BAG3 (BCL2 associated athanogene 3)
- C9orf72 (C9orf72-SMCR8 complex subunit homolog)
- CDK5RAP3 (CDK5 regulatory subunit associated protein 3)
- CERS1 (ceramide synthase 1)
- CLEC16A (C-type lectin domain family 16 member A)
- CSNK2A1 (casein kinase 2 alpha 1)
- CTTN (cortactin)
- DDRGK1 (DDRGK domain containing 1)
- DNM1L (dynamin 1 like)
- EGFR (epidermal growth factor receptor)
- EIF2AK1 (eukaryotic translation initiation factor 2 alpha kinase 1)
- ELAPOR1 (endosome-lysosome associated apoptosis and autophagy regulator 1)
- FBXO7 (F-box protein 7)
- FBXW7 (F-box and WD repeat domain containing 7)
- FEZ1 (fasciculation and elongation protein zeta 1)
- FEZ2 (fasciculation and elongation protein zeta 2)
- FKBP8 (FK506 binding protein 8)
- FYCO1 (FYVE and coiled-coil domain autophagy adaptor 1)
- GNAI3 (G protein subunit alpha i3)
- HSPB8 (heat shock protein family B (small) member 8)
- HTRA2 (HtrA serine peptidase 2)
- HTT (huntingtin)
- LARP1 (La ribonucleoprotein domain family member 1)
- LRRK2 (leucine rich repeat kinase 2)
- LRSAM1 (leucine rich repeat and sterile alpha motif containing 1)
- LYPLA1 (lysophospholipase 1)
- LZTS1 (leucine zipper tumor suppressor 1)
- MTOR (mechanistic target of rapamycin)
- MUL1 (mitochondrial E3 ubiquitin protein ligase 1)
- OPTN (optineurin)
- PAFAH1B2 (platelet activating factor acetylhydrolase 1b catalytic subunit 2)
- PARK2 (parkin RBR E3 ubiquitin protein ligase)
- PARL (presenilin associated rhomboid like)
- PINK1 (PTEN induced putative kinase 1)
- PIP4K2A (phosphatidylinositol-5-phosphate 4-kinase type 2 alpha)
- PIP4K2C (phosphatidylinositol-5-phosphate 4-kinase type 2 gamma)
- PPTC7 (PTC7 protein phosphatase homolog)
- QSOX1 (quiescin Q6 sulfhydryl oxidase 1)
- RAB3GAP2 (RAB3 GTPase activating non-catalytic protein subunit 2)
- RUBCN (rubicon autophagy regulator)
- RUFY4 (RUN and FYVE domain containing 4)
- SCFD1 (sec1 family domain containing 1)
- SEC22B (SEC22 homolog B, vesicle trafficking protein)
- SESN1 (sestrin 1)
- SESN2 (sestrin 2)
- SESN3 (sestrin 3)
- SESN4 (sestrin 4)
- SIRT1 (sirtuin 1)
- SMCR8 (Smith-Magenis syndrome chromosome region, candidate 8)
- SNX18 (sorting nexin 18)
- SNX4 (sorting nexin 4)
- SNX7 (sorting nexin 7)
- SREBF1 (sterol regulatory element binding transcription factor 1)
- SUPT5H (SPT5 homolog, DSIF elongation factor subunit)
- TBK1 (TANK binding kinase 1)
- TECPR1 (tectonin beta-propeller repeat containing 1)
- TMEM173 (transmembrane protein 173)
- TOM1 (target of myb1 membrane trafficking protein)
- TRIM32 (tripartite motif containing 32)
- UBQLN4 (ubiquilin 4)
- UFL1 (UFM1 specific ligase 1)
- USP30 (ubiquitin specific peptidase 30)
- USP33 (ubiquitin specific peptidase 33)
- VPS13C (vacuolar protein sorting 13 homolog C)
- VPS13D (vacuolar protein sorting 13 homolog D)
- WAC (WW domain containing adaptor with coiled-coil)
- WDR24 (WD repeat domain 24)

GO term: regulation of macroautophagy
Any process that modulates the frequency, rate or extent of macroautophagy.
Identifier: GO:0016241
Synonyms: regulation of starvation-induced autophagy
Parent terms: is a regulation of autophagy
Regulates: regulates macroautophagy
Child terms with annotated genes: positive regulation of macroautophagy (47); negative regulation of macroautophagy (20); regulation of reticulophagy (3); regulation of autophagosome maturation (9); regulation of mitophagy (19); regulation of xenophagy (2); regulation of lipophagy (2); regulation of aggrephagy (5)
